Gene set: RARA
Species: Homo sapiens
Database: Enrichr library Transcription Factor PPIs
Set type: proteins that physically interact with the named protein or belong to its complex

Genes (175):
ACACA, AJUBA, AKT1, ANKRD11, APAF1, ARID1A, ARID5A, ARMC1, ASXL1, ASXL2, BAG1, BAG3, BAZ1B, BAZ2B, BDP1, BMAL1, BRD4, BTG1, CCNA1, CCND3, CDK1, CDK7, CLOCK, CNOT1, COPS2,
CREBBP, DHX30, DLG4, DNMT1, ELOB, ELOC, EP300, ERBB4, ESR1, EZH2, FANCC, FAS, FLOT2, FN1, FOXO1, GADD45A, GADD45B, GADD45G, GATA2, GNAQ, GRHL2, GRIP1, GSK3B, HACE1, HDAC1,
HDAC2, HDAC3, HDAC4, HMGA1, HNRNPL, HNRNPU, HR, IRX4, ITCH, ITGB1BP2, JAK1, JAK2, JUP, KAT2A, KAT2B, KDM5A, KLF4, KLF5, LATS2, LIMD1, LMO7, LRIF1, MAGEB2, MAP3K1, MAP3K14,
MAPK1, MAPK10, MAPK14, MAPK3, MAPK6, MAPK8, MAPK9, MBD1, MECR, MED1, MED25, MED6, MPL, MRTO4, NCOA1, NCOA2, NCOA3, NCOA6, NCOR1, NCOR2, NFATC2, NKX2-1, NPAS2, NPM1, NR0B2,
NR1H2, NR2E3, NR3C1, NR4A2, NRBF2, NRIP1, NRIP2, NSD1, PARP1, PHF8, PHKA1, PIK3CG, PIN1, PKD1L3, PML, PNRC1, PNRC2, POU2F1, PPEF2, PRAM1, PRAME, PRDX6, PRKACA, PRKCA, PSMC5,
RAC3, RBP2, RFC4, RSF1, RUNX1, RUVBL1, RXRA, RXRB, RXRG, SAP130, SETD2, SIAH1, SIRT1, SKI, SMARCD3, SMARCE1, SNRNP40, SNW1, SP1, SPEN, SPI1, SQSTM1, SRC, STAT5B, SUMO1,
SUV39H1, SUZ12, TADA3, TAF5L, TBL1XR1, TDG, TGIF1, THRB, TMEM54, TNIP1, TOP2B, TRIM24, TRIM32, TRIP11, TRIP4, TSHZ1, UBC, UBE3A, USP7, WDR7, WTIP, YBX1, ZBTB16, ZBTB40, ZNF423
